GALNT15 (Homo sapiens): relations recorded in MSigDB transcription factor motif sets

GALNT15 has its expression controlled by AR; ATF3; ESR1; MEIS1.